Organism: Homo sapiens
Source: Enrichr library Rummagene signatures
Set type: gene sets mined from supplementary tables of open-access papers
Resource: https://rummagene.com/

Labelled down (18):
NCOA5, PBLD, NPY2R, RNF125, LRP4, PRDX6, ADGRB1, WFDC1, DIO3, GLI2, ALDH1A3, HDAC1, ACAD8, SFRP4, VEPH1, SAA1, SAA2, TM7SF2

Gene list: PMC9538974-JCB 202111137 TableS3.xlsx-AD16 EX527 Down Genes GO BP-Unnamed 76
Study: PMC9538974
